Organism: Homo sapiens
Source: Enrichr library BioPlex 2017
Set type: proteins that physically interact with the named protein or belong to its complex
Resource: http://bioplex.hms.harvard.edu/

Genes (49):
MRPS6 GNL2 PSME3IP1 MRPS7 PREPL NOA1 MRPS16 MRPS15 MRPS28 MRPS18B MRPS18C NINL MCAT MRPS21 MRPS5 EPDR1 MRPS2 MRPS27 HECTD3 MRPS33 ZZEF1 IGF2BP1 MRPS9 ZNF574 STRBP
SUPV3L1 MRPS35 IGF2BP3 MRPS26 MRPS10 MRPS11 DDX55 PDF ZNF770 MRPS24 MRPS14 CIBAR1 MRPS22 PSMG3 PTCD3 PSME3 MRPS31 ZBTB48 PSMG4 DAP3 MRPS23 H1-1 MRPS25 TRMT10B

Gene set: MRPS34
